Organism: Drosophila melanogaster
Source: FlyBase gene groups

Members (2):
- beta3GalTII (beta-1,3-Galactosyltransferase II)
- beta4GalT7 (beta-4-galactosyltransferase 7)

Gene group: Unclassified galactosyltransferases (GALT-U)
Identifier: FBgg0001323
Parent terms: subgroup of Galactosyltransferases (GALT)
